GO term: cellular response to copper ion
Species: Nakaseomyces glabratus CBS 138
Database: Gene Ontology annotations
Description: Any process that results in a change in state or activity of a cell (in terms of movement, secretion, enzyme production, gene expression, etc.) as a result of a copper ion stimulus.
Identifier: GO:0071280
Synonyms: cellular response to copper
Parent terms: is a response to copper ion; is a cellular response to metal ion
Aspect: biological process
Evidence codes: IDA direct assay

Genes annotated directly (3):
- MT-I (MT-I): acts upstream of or within, IDA PMID:2584191
- MT-II (MT-II): acts upstream of or within, IDA PMID:2584191
- MT-IIB (MT-IIB): acts upstream of or within, IDA PMID:2584191
